Organism: Mus musculus
Source: Gene Ontology annotations
Aspect: biological process
Evidence codes: IEA electronic annotation; IMP mutant phenotype; ISO sequence orthology

Genes annotated directly (3):
- Gpr18 (G protein-coupled receptor 18): acts upstream of or within, IMP PMID:25348153
- Grem1 (gremlin 1, DAN family BMP antagonist): involved in, ISO
- Slit2 (slit guidance ligand 2): involved in, IEA; ISO

Further genes annotated to more specific terms (17):
AI182371, C5ar2, Ccl2, Ccn3, Cyp19a1, Dpp4, Dusp1, Hc, Klrk1, Mif, Mmp28, Nbl1, Padi2, Rin3, Slamf8, Stap1, Tnfaip6

GO term: negative regulation of leukocyte chemotaxis
Any process that stops, prevents, or reduces the frequency, rate, or extent of leukocyte chemotaxis.
Identifier: GO:0002689
Synonyms: down regulation of leukocyte chemotaxis; down-regulation of leukocyte chemotaxis; downregulation of leukocyte chemotaxis; negative regulation of immune cell chemotaxis; negative regulation of leucocyte chemotaxis
Parent terms: is a negative regulation of leukocyte migration; is a regulation of leukocyte chemotaxis; is a negative regulation of chemotaxis
Regulates: negatively regulates leukocyte chemotaxis
Child terms with annotated genes: negative regulation of macrophage chemotaxis (7); negative regulation of mast cell chemotaxis (1); negative regulation of granulocyte chemotaxis (4); negative regulation of monocyte chemotaxis (6); negative regulation of lymphocyte chemotaxis (3); negative regulation of dendritic cell chemotaxis (1)
